E4f1
Mus musculus, miEAA, miRTarBase mature

microRNAs (5):
mmu-miR-495-3p mmu-miR-1192 mmu-miR-5125 mmu-miR-3067-5p mmu-miR-3473c
